# CHST14

Organism: Homo sapiens
Source: miEAA, miRTarBase mature

microRNAs (6):
hsa-miR-6507-3p, hsa-miR-124-3p, hsa-miR-17-5p, hsa-miR-2355-5p, hsa-miR-106a-5p, hsa-miR-193b-3p
